Phenotype: normal gross chromosomal rearrangement frequency
Species: Schizosaccharomyces pombe
Database: PomBase single-locus phenotype annotations
Description: A cell phenotype in which large chromosomal rearrangements occur at a normal (i.e. indistinguishable from wild type) frequency. Chromosomal rearrangements may include deletions, duplications, inversions, and translocations.
Identifier: FYPO:0006811
Synonyms: normal occurrence of gross chromosomal rearrangement
Parent terms: is a normal cellular process during vegetative growth

Genes whose perturbation gives this phenotype (16):
- chp2 (heterochromatin (HP1) family chromodomain protein Chp2): chp2delta (deletion, reporter gene assay) PMID:30652128
- cid14 (TRAMP complex poly(A) polymerase subunit Cid14): cid14delta (deletion, reporter gene assay) PMID:30652128
- clr3 (class 2 histone deacetylase Clr3): clr3delta (deletion, reporter gene assay) PMID:30652128
- dfp1 (Hsk1-Dfp1 kinase complex regulatory subunit Dfp1): dfp1-CFP-2CD (fusion_or_chimera, Not assayed or wild type, Other) PMID:31000521
- ell1 (RNA polymerase II transcription elongation factor Ell1): ell1delta (deletion, reporter gene assay) PMID:30652128
- mlh1 (MutL family protein Mlh1): mlh1delta (deletion, reporter gene assay) PMID:32355220
- mlo3 (RNA-binding protein Mlo3): mlo3-KA (amino_acid_mutation, Not assayed or wild type, reporter gene assay) PMID:30652128; mlo3-KR (amino_acid_mutation, Not assayed or wild type, reporter gene assay) PMID:30652128
- msh6 (DNA mismatch repair protein): msh6delta (deletion, reporter gene assay) PMID:32355220
- rad52 (DNA recombination mediator Rad52 (previously Rad22)): rad52-R45K (amino_acid_mutation, Not assayed or wild type, reporter gene assay) PMID:32355220
- rad8 (ATP-dependent chromatin remodeller/ubiquitin-protein ligase E3 Rad8): rad8-ATPase (amino_acid_mutation, Not assayed or wild type, Other) PMID:34292936; rad8delta (deletion, Other) PMID:34292936
- rti1 (DNA repair and recombination protein): rti1delta (deletion, reporter gene assay) PMID:32355220
- sen1 (helicase Sen1): sen1delta (deletion, reporter gene assay) PMID:41525994
- sir2 (histone deacetylase, Sirtuin family, NAD-dependent Sir2): sir2delta (deletion, reporter gene assay) PMID:30652128
- swi6 (heterochromatin (HP1) family chromodomain protein Swi6): swi6delta (deletion, reporter gene assay) PMID:30652128
- tfs1 (transcription elongation factor Tfs1): tfs1delta (deletion, reporter gene assay) PMID:30652128
- ubc13 (ubiquitin-conjugating enzyme Ubc13): ubc13delta (deletion, Other) PMID:34292936
